Organism: Mus musculus
Source: miEAA, KEGG mature

microRNAs (208):
mmu-let-7b-5p mmu-let-7e-5p mmu-let-7i-5p mmu-miR-101a-3p mmu-miR-103-3p mmu-miR-105 mmu-miR-106b-5p mmu-miR-1187 mmu-miR-1188-5p mmu-miR-1192 mmu-miR-1195 mmu-miR-1198-5p mmu-miR-1199-5p mmu-miR-122-5p mmu-miR-124-3p mmu-miR-1258-5p mmu-miR-125a-3p mmu-miR-125a-5p mmu-miR-125b-2-3p mmu-miR-125b-5p mmu-miR-126a-3p mmu-miR-126a-5p mmu-miR-128-3p mmu-miR-129-1-3p mmu-miR-129-2-3p
mmu-miR-129-5p mmu-miR-130a-3p mmu-miR-130b-3p mmu-miR-133a-3p mmu-miR-136-5p mmu-miR-138-5p mmu-miR-140-5p mmu-miR-141-3p mmu-miR-142a-3p mmu-miR-143-3p mmu-miR-145a-5p mmu-miR-146a-5p mmu-miR-146b-5p mmu-miR-149-5p mmu-miR-150-5p mmu-miR-155-5p mmu-miR-15a-5p mmu-miR-16-5p mmu-miR-17-5p mmu-miR-181a-5p mmu-miR-181b-5p mmu-miR-182-5p mmu-miR-188-3p mmu-miR-1894-3p mmu-miR-1896
mmu-miR-1898 mmu-miR-190a-5p mmu-miR-1955-3p mmu-miR-199a-3p mmu-miR-19a-3p mmu-miR-19b-3p mmu-miR-1a-3p mmu-miR-1b-5p mmu-miR-200b-3p mmu-miR-200c-3p mmu-miR-203-3p mmu-miR-208a-5p mmu-miR-20a-5p mmu-miR-214-3p mmu-miR-223-3p mmu-miR-224-5p mmu-miR-23a-3p mmu-miR-24-3p mmu-miR-26a-5p mmu-miR-26b-5p mmu-miR-27a-3p mmu-miR-27b-3p mmu-miR-291a-3p mmu-miR-291b-3p mmu-miR-294-3p
mmu-miR-295-3p mmu-miR-296-3p mmu-miR-297a-5p mmu-miR-297b-3p mmu-miR-297b-5p mmu-miR-297c-5p mmu-miR-298-5p mmu-miR-29b-1-5p mmu-miR-29b-3p mmu-miR-29c-3p mmu-miR-301a-3p mmu-miR-301b-3p mmu-miR-302a-3p mmu-miR-302b-3p mmu-miR-302d-3p mmu-miR-3057-3p mmu-miR-3064-5p mmu-miR-3065-5p mmu-miR-3068-5p mmu-miR-3069-3p mmu-miR-3077-3p mmu-miR-3082-3p mmu-miR-3085-3p mmu-miR-3089-5p mmu-miR-3093-3p
mmu-miR-3095-3p mmu-miR-3095-5p mmu-miR-3097-3p mmu-miR-30a-5p mmu-miR-30b-5p mmu-miR-30c-5p mmu-miR-30d-5p mmu-miR-30e-5p mmu-miR-31-5p mmu-miR-3102-3p mmu-miR-3106-5p mmu-miR-323-5p mmu-miR-324-3p mmu-miR-329-3p mmu-miR-340-5p mmu-miR-342-3p mmu-miR-342-5p mmu-miR-344d-3p mmu-miR-344e-3p mmu-miR-344f-3p mmu-miR-344f-5p mmu-miR-3470a mmu-miR-3471 mmu-miR-3475-3p mmu-miR-34b-5p
mmu-miR-351-5p mmu-miR-3572-3p mmu-miR-362-3p mmu-miR-362-5p mmu-miR-363-5p mmu-miR-377-3p mmu-miR-378a-3p mmu-miR-381-3p mmu-miR-384-3p mmu-miR-384-5p mmu-miR-3964 mmu-miR-3971 mmu-miR-410-3p mmu-miR-410-5p mmu-miR-425-5p mmu-miR-434-3p mmu-miR-451a mmu-miR-455-3p mmu-miR-466a-3p mmu-miR-466a-5p mmu-miR-466b-3p mmu-miR-466c-3p mmu-miR-466d-3p mmu-miR-466d-5p mmu-miR-466e-3p
mmu-miR-466e-5p mmu-miR-466f-3p mmu-miR-466h-5p mmu-miR-466i-3p mmu-miR-466i-5p mmu-miR-466j mmu-miR-466k mmu-miR-466l-3p mmu-miR-466l-5p mmu-miR-466m-3p mmu-miR-466m-5p mmu-miR-466n-3p mmu-miR-466n-5p mmu-miR-466o-3p mmu-miR-466p-3p mmu-miR-466p-5p mmu-miR-466q mmu-miR-467f mmu-miR-467g mmu-miR-495-3p mmu-miR-499-5p mmu-miR-504-5p mmu-miR-5101 mmu-miR-511-3p mmu-miR-5114
mmu-miR-5119 mmu-miR-5133 mmu-miR-5135 mmu-miR-539-3p mmu-miR-541-5p mmu-miR-546 mmu-miR-5626-3p mmu-miR-669a-3-3p mmu-miR-669a-3p mmu-miR-669b-5p mmu-miR-669c-3p mmu-miR-669f-3p mmu-miR-669m-3p mmu-miR-669m-5p mmu-miR-669o-3p mmu-miR-672-3p mmu-miR-673-5p mmu-miR-686 mmu-miR-698-3p mmu-miR-6998-3p mmu-miR-7018-5p mmu-miR-7025-5p mmu-miR-703 mmu-miR-709 mmu-miR-717
mmu-miR-7220-5p mmu-miR-7a-5p mmu-miR-7b-5p mmu-miR-873a-5p mmu-miR-875-5p mmu-miR-878-5p mmu-miR-9-5p mmu-miR-98-5p

microRNA set: C-type lectin receptor signaling pathway
